# regulation of autophagosome assembly

Organism: Bos taurus
Source: Gene Ontology annotations
Aspect: biological process
Evidence codes: IBA biological aspect of ancestor; IEA electronic annotation; ISS sequence or structural similarity

Any process that modulates the frequency, rate or extent of autophagosome assembly.

Genes annotated directly (3):
- TBC1D14 (TBC1 domain family member 14): involved in, IBA
- IFT20 (intraflagellar transport 20): involved in, ISS; IEA
- RNF5 (ring finger protein 5): involved in, IBA

Genes annotated directly: involved in, IEA (5):
CHEK2 MTMR3 MTOR PIKFYVE UBQLN2

Further genes annotated to more specific terms (19):
- SNX4 (sorting nexin 4)
- FEZ1 (fasciculation and elongation protein zeta 1)
- MTM1 (myotubularin 1)
- LRSAM1 (leucine rich repeat and sterile alpha motif containing 1)
- TMEM39A (transmembrane protein 39A)
- RAB3GAP1 (RAB3 GTPase activating protein catalytic subunit 1)
- PIP4K2B (phosphatidylinositol-5-phosphate 4-kinase type 2 beta)
- LRRK2 (leucine rich repeat kinase 2)
- ATG2A (autophagy related 2A)
- RAB3GAP2 (RAB3 GTPase activating non-catalytic protein subunit 2)
- SNX7 (sorting nexin 7)
- FEZ2 (fasciculation and elongation protein zeta 2)
- PIP4K2A (phosphatidylinositol-5-phosphate 4-kinase type 2 alpha)
- WDR45 (WD repeat domain 45)
- PHF23 (PHD finger protein 23)
- TRIM32 (tripartite motif containing 32)
- SMCR8 (SMCR8-C9orf72 complex subunit)
- PIP4K2C (phosphatidylinositol-5-phosphate 4-kinase type 2 gamma)
- ELAPOR1 (endosome-lysosome associated apoptosis and autophagy regulator 1)

Identifier: GO:2000785
Synonyms: regulation of autophagic vacuole assembly; regulation of autophagosome biosynthesis; regulation of autophagosome formation
Parent terms: is a regulation of vacuole organization; is a regulation of organelle assembly
Regulates: regulates autophagosome assembly
Child terms with annotated genes: negative regulation of autophagosome assembly (7); positive regulation of autophagosome assembly (13)
